visceral trunk mesoderm
Drosophila melanogaster, Alliance of Genome Resources curated wild-type expression

Inner layer of the trunk mesoderm that arises due to mitosis at the end of stage 10 (Campos-Ortega and Hartenstein, 1997). It will give rise to the visceral musculature of the trunk (Campos-Ortega and Hartenstein, 1997).

Identifier: FBbt:00000130
Parent terms: is a developing embryonic structure; is a primordium; part of trunk mesoderm

Genes expressed here (132):
- 14-3-3zeta (14-3-3zeta): (embryonic stage, in situ reporter)
- abd-A (abdominal A): (embryonic stage 12, immunohistochemistry) PMID:1979297
- Abd-B (Abdominal B): (embryonic stage 12, immunohistochemistry) PMID:2575066; (embryonic stage 13, immunohistochemistry) PMID:2575066; 1 more
- Act57B (Actin 57B): (late extended germ band stage, RNA in situ) PMID:11744367; (embryonic stage 13, in situ reporter) PMID:11744367; 8 more
- Alk (Anaplastic lymphoma kinase): (embryonic stage 12, in situ reporter) PMID:11442633; (embryonic stage 11, immunohistochemistry) PMID:14757637; 3 more
- Ama (Amalgam): (embryonic stage 13, protein expression) PMID:3141062
- Antp (Antennapedia): (embryonic stage 13, immunohistochemistry) PMID:1976087; (embryonic stage, protein expression) PMID:2573527; 6 more
- AP-2alpha (Adaptor Protein complex 2, alpha subunit): (embryonic stage 16, western) PMID:9285813; (embryonic stage 14, western) PMID:9285813; 2 more
- ara (araucan): (embryonic stage 11, immunohistochemistry) PMID:21811416; (embryonic stage 10, RNA in situ) PMID:24086746
- bap (bagpipe): (embryonic stage 14, in situ reporter) PMID:14757637; (embryonic stage 11, RNA in situ) PMID:20018403; 39 more
- betaTub60D (beta-Tubulin at 60D): (embryonic stage 12, in situ reporter) PMID:1363225; (embryonic stage, in situ reporter) PMID:1363225; 12 more
- bin (biniou): (embryonic stage 13, immunohistochemistry) PMID:11804790; (embryonic stage 12, immunohistochemistry) PMID:11804790; 6 more
- brk (brinker): (embryonic stage 13, RNA in situ) PMID:10393112
- by (blistery): (embryonic stage 11, RNA in situ) PMID:15030759
- byn (brachyenteron): (embryonic stage 10, immunohistochemistry) PMID:10457009; (embryonic stage 5, immunohistochemistry) PMID:10457009; 5 more
- C3G (C3G guanyl-nucleotide exchange factor): (embryonic stage, RNA in situ) PMID:20209136; (embryonic stage 11, RNA in situ) PMID:9878058
- caup (caupolican): (embryonic stage 11, immunohistochemistry) PMID:21811416; (embryonic stage 10, RNA in situ) PMID:24086746; 1 more
- cdi (center divider): (embryonic stage 15, in situ reporter) PMID:10390152; (embryonic stage 13, in situ reporter) PMID:10390152; 1 more
- Ced-12 (Ced-12): (embryonic stage 13, RNA in situ) PMID:18163987; (embryonic stage 16, RNA in situ) PMID:18163987; 2 more
- Cf2 (Chorion factor 2): (embryonic stage 12, immunohistochemistry) PMID:12204268; (embryonic stage 13, immunohistochemistry) PMID:12204268; 1 more
- cnn (centrosomin): (dorsal closure stage, RNA in situ) PMID:8582295; (embryonic stage 12, RNA in situ) PMID:8582295; 5 more
- comm (commissureless): (embryonic stage 14, immunohistochemistry) PMID:8785048; (embryonic stage 16, immunohistochemistry) PMID:8785048; 5 more
- Con (Connectin): (embryonic stage, transcript expression) PMID:1505024; (embryonic stage, protein expression) PMID:1505024; 3 more
- Crk (Crk oncogene): (embryonic stage 13, northern) PMID:10072777
- croc (crocodile): (embryonic stage 11, RNA in situ) PMID:22378636
- dap (dacapo): (embryonic stage, in situ reporter)
- Delta (delta): (embryonic stage 11, immunohistochemistry) PMID:14757637
- Dg (Dystroglycan): (embryonic stage 13, immunohistochemistry) PMID:18820475; (embryonic stage 12, immunohistochemistry) PMID:18820475; 4 more
- DIP2 (DISCO Interacting Protein 2): (embryonic stage 12, RNA in situ) PMID:12137943
- disco (disconnected): (embryonic stage 14, RNA in situ) PMID:1901263; (embryonic stage 12, RNA in situ) PMID:1901263; 6 more
- dmGlut (Dietary and metabolic glutamate transporter): (embryonic stage, in situ reporter)
- Doa (Darkener of apricot): (embryonic stage 13, RNA in situ) PMID:11014821
- dpp (decapentaplegic): (embryonic stage 16, protein expression) PMID:1983114; (embryonic stage 12, immunohistochemistry) PMID:7915199; 16 more
- Dys (Dystrophin): (embryonic stage 13, RNA in situ) PMID:15161095
- emc (extra macrochaetae): (embryonic stage 15, RNA in situ) PMID:7956831; (embryonic stage 13, RNA in situ) PMID:7956831; 1 more
- exd (extradenticle): (embryonic stage, RNA in situ) PMID:8104703
- Fas3 (Fasciclin 3): (embryonic stage 17, in situ reporter) PMID:2558050; (embryonic stage 14, in situ reporter) PMID:2558050; 16 more
- fax (failed axon connections): (embryonic stage, RNA in situ) PMID:8647396
- fd96Ca (forkhead domain 96Ca): (embryonic stage 11, RNA in situ) PMID:22378636
- FoxL1 (Forkhead box L1): (embryonic stage 15, RNA in situ) PMID:27618755; (embryonic stage 15, immunohistochemistry) PMID:27618755
- fz2 (frizzled 2): (embryonic stage 16, RNA in situ) PMID:8717036; (dorsal closure stage, immunohistochemistry) PMID:8717036; 10 more
- fz3 (frizzled 3): (embryonic stage 12, RNA in situ) PMID:10498678; (embryonic stage 12, in situ reporter) PMID:10498678
- gbb (glass bottom boat): (embryonic stage 15, immunohistochemistry) PMID:1601181; (embryonic stage 13, immunohistochemistry) PMID:1601181; 7 more
- GEFmeso (Guanine nucleotide exchange factor in mesoderm): (embryonic stage 11, RNA in situ) PMID:16581976
- GLaz (Glial Lazarillo): (embryonic stage 9, RNA in situ) PMID:10949044; (embryonic stage 10, RNA in situ) PMID:10949044
- glob1 (globin 1): (embryonic stage 12, immunohistochemistry) PMID:26426154; (embryonic stage 13, immunohistochemistry) PMID:26426154; 11 more
- H2.0 (Homeodomain protein 2.0): (embryonic stage 14, RNA in situ) PMID:1982429; (embryonic stage 15, RNA in situ) PMID:1982429; 6 more
- Hand (hand): (embryonic stage 12, in situ reporter) PMID:16455308; (embryonic stage 11, in situ reporter) PMID:16455308; 3 more
- hbs (hibris): (embryonic stage 10, RNA in situ) PMID:11684662; (embryonic stage 10, immunohistochemistry) PMID:11684662; 8 more
- HLH54F (HLH54F): (embryonic stage, RNA in situ) PMID:9486535; (embryonic stage, northern) PMID:9486535
- how (held out wings): (embryonic stage, in situ reporter) PMID:17457927; (embryonic stage 12, RNA in situ) PMID:9118803
- hry (hairy): (embryonic stage 11, immunohistochemistry) PMID:2612375; (embryonic stage 12, immunohistochemistry) PMID:2612375; 2 more
- hth (homothorax): (embryonic stage 11, RNA in situ) PMID:9463350; (embryonic stage 14, RNA in situ) PMID:9463350; 15 more
- if (inflated): (embryonic stage, immunohistochemistry) PMID:2961459
- InR (Insulin-like receptor): (embryonic stage 9, RNA in situ) PMID:17462750; (embryonic stage 10, RNA in situ) PMID:17462750; 6 more
- Itpr (Inositol 1,4,5,-trisphosphate receptor): (embryonic stage 13, immunohistochemistry) PMID:7556937
- jeb (jelly belly): (embryonic stage 11, immunohistochemistry) PMID:14757637; (embryonic stage 10, immunohistochemistry) PMID:11701128
- kirre (kin of irre): (embryonic stage 16, in situ reporter) PMID:9486795; (embryonic stage 14, in situ reporter) PMID:9486795; 6 more
- l(2)07129: (embryonic stage, in situ reporter)
- La (La autoantigen-like): (embryonic stage 16, northern) PMID:8035794; (embryonic stage 14, northern) PMID:8035794; 2 more
- lab (labial): (embryonic stage 13, immunohistochemistry) PMID:11526088; (embryonic stage 14, in situ reporter) PMID:11526088; 5 more
- LamC (Lamin C): (embryonic stage 16, western) PMID:7593280
- LanA (Laminin A): (embryonic stage, RNA in situ) PMID:2808533
- LanB1 (LanB1): (embryonic stage, RNA in situ) PMID:2808533; (embryonic stage 15, immunohistochemistry) PMID:10705444
- LanB2 (Laminin B2): (embryonic stage, RNA in situ) PMID:2808533
- lmd (lame duck): (embryonic stage 12, immunohistochemistry) PMID:14757637; (embryonic stage 12, immunohistochemistry) PMID:11714674; 4 more
- mav (maverick): (embryonic stage 13, RNA in situ) PMID:10906462; (embryonic stage 14, RNA in situ) PMID:10906462
- mbc (myoblast city): (embryonic stage 12, northern) PMID:9245788; (embryonic stage 16, northern) PMID:9245788; 5 more
- Mef2 (Myocyte enhancer factor 2): (embryonic stage 11, RNA in situ) PMID:8052612; (embryonic stage 17, RNA in situ) PMID:8052612; 18 more
- Mhcl (Myosin heavy chain-like): (embryonic stage 12, RNA in situ) PMID:23246571; (embryonic stage 13, RNA in situ) PMID:23246571; 2 more
- mib2 (mind bomb 2): (embryonic stage 11, RNA in situ) PMID:16733548
- mir-1 (mir-1 stem loop): (embryonic stage 11, RNA in situ) PMID:16166373
- Mkp3 (Mitogen-activated protein kinase phosphatase 3): (embryonic stage 13, RNA in situ) PMID:15704110
- Mlp60A (Muscle LIM protein at 60A): (embryonic stage 15, northern) PMID:8794860; (embryonic stage 14, northern) PMID:8794860; 7 more
- Mlp84B (Muscle LIM protein at 84B): (embryonic stage 15, northern) PMID:8794860; (embryonic stage 17, northern) PMID:8794860; 2 more
- mod (modulo): (embryonic stage 15, protein expression) PMID:1425581
- mri (mrityu): (embryonic stage 10, RNA in situ) PMID:17486548; (embryonic stage 11, RNA in situ) PMID:17486548
- Mtap (Methylthioadenosine phosphorylase): (embryonic stage 14, RNA in situ) PMID:17534888; (embryonic stage 13, RNA in situ) PMID:17534888
- mthl1 (methuselah-like 1): (embryonic stage 11, RNA in situ) PMID:22711569
- mthl5 (methuselah-like 5): (embryonic stage 13, RNA in situ) PMID:22711569
- N (Notch): (embryonic stage 11, immunohistochemistry) PMID:14757637
- NdufA3 (NADH:ubiquinone oxidoreductase subunit A3): (embryonic stage 13, RNA in situ) PMID:36968202; (extended germ band stage, RNA in situ) PMID:36968202; 10 more
- nes (nessy): (embryonic stage 14, northern) PMID:10446276; (embryonic stage 17, northern) PMID:10446276; 3 more
- NetA (Netrin-A): (embryonic stage 15, immunohistochemistry) PMID:8780646; (embryonic stage 16, immunohistochemistry) PMID:8780646; 6 more
- NetB (Netrin-B): (embryonic stage, RNA in situ) PMID:8780645; (embryonic stage 13, immunohistochemistry) PMID:8780646; 6 more
- NLaz (Neural Lazarillo): (embryonic stage 10, RNA in situ) PMID:10949044; (embryonic stage 11, RNA in situ) PMID:10949044
- Nrt (Neurotactin): (embryonic stage 14, immunohistochemistry) PMID:2120047; (embryonic stage 15, immunohistochemistry) PMID:2120047; 2 more
- opa (odd paired): (embryonic stage 17, RNA in situ) PMID:7781900; (embryonic stage 14, RNA in situ) PMID:7781900; 5 more
- org-1 (optomotor-blind-related-gene-1): (embryonic stage 10, immunohistochemistry) PMID:22318630; (embryonic stage 10, in situ reporter) PMID:22318630; 1 more
- otk (off-track): (embryonic stage 13, immunohistochemistry) PMID:1371458
- otk2 (off-track2): (embryonic stage 16, immunohistochemistry) PMID:25010066; (embryonic stage 15, immunohistochemistry) PMID:25010066; 6 more
- pan (pangolin): (embryonic stage 13, RNA in situ) PMID:9039917
- parvin (parvin): (embryonic stage 16, immunohistochemistry) PMID:22454516; (embryonic stage 13, immunohistochemistry) PMID:22454516; 2 more
- Ptp4E (Protein tyrosine phosphatase 4E): (embryonic stage 11, RNA in situ) PMID:18237413
- Rac2 (Rac2): (embryonic stage 12, RNA in situ) PMID:9197407; (embryonic stage 13, RNA in situ) PMID:9197407
- RasGAP1 (Ras GTPase activating protein 1): (embryonic stage 11, in situ reporter) PMID:17915206; (embryonic stage 13, in situ reporter) PMID:17915206; 3 more
- RhoGEF2 (Rho guanine nucleotide exchange factor 2): (embryonic stage, in situ reporter)
- RhoGEF3 (Rho guanine nucleotide exchange factor 3): (embryonic stage 13, RNA in situ) PMID:11455443; (embryonic stage 12, RNA in situ) PMID:11455443; 1 more
- rl (rolled): (embryonic stage 11, immunohistochemistry) PMID:9342046
- rols (rolling pebbles): (embryonic stage 13, RNA in situ) PMID:16169193
- rst (roughest): (embryonic stage, in situ reporter)
- scb (scab): (embryonic stage 9, RNA in situ) PMID:9409675
- Scr (Sex combs reduced): (embryonic stage 15, immunohistochemistry) PMID:2565809; (embryonic stage 17, immunohistochemistry) PMID:2565809; 9 more
- shn (schnurri): (embryonic stage 14, RNA in situ) PMID:7774017
- sing (singles bar): (embryonic stage 12, RNA in situ) PMID:17537424; (embryonic stage 13, RNA in situ) PMID:17537424; 3 more
- sli (slit): (embryonic stage 13, immunohistochemistry) PMID:15296748
- sls (sallimus): (embryonic stage 11, RNA in situ) PMID:9548712; (embryonic stage 11, RNA in situ) PMID:10629221; 14 more
- sns (sticks and stones): (embryonic stage 12, RNA in situ) PMID:10859168; (embryonic stage 13, immunohistochemistry) PMID:10859168; 5 more
- Socs36E (Suppressor of cytokine signaling at 36E): (embryonic stage 11, in situ reporter) PMID:19217429; (embryonic stage 10, RNA in situ) PMID:19217429
- Src42A (Src oncogene at 42A): (embryonic stage 13, northern) PMID:8682295; (embryonic stage 16, northern) PMID:8682295; 2 more
- Stat92E (Signal-transducer and activator of transcription protein at 92E): (embryonic stage 10, in situ reporter) PMID:19217429
- stck (steamer duck): (embryonic stage 13, transcript expression) PMID:9885243; (embryonic stage 16, RNA in situ) PMID:9885243
- stumps (stumps): (embryonic stage, RNA in situ) PMID:9809073; (embryonic stage 13, RNA in situ) PMID:8816799
- Swip-1 (Swiprosin-1): (embryonic stage 11, immunohistochemistry) PMID:21896648; (embryonic stage 12, RNA in situ) PMID:21896648
- Syn2 (Syntrophin-like 2): (embryonic stage 13, RNA in situ) PMID:15161095; (embryonic stage 15, RNA in situ) PMID:15161095; 1 more
- tant (tantalus): (embryonic stage 10, RNA in situ) PMID:11397012; (embryonic stage 9, RNA in situ) PMID:11397012; 2 more
- Ten-m (Tenascin major): (embryonic stage 15, immunohistochemistry) PMID:8070401
- tin (tinman): (embryonic stage 12, in situ reporter) PMID:9211899; (embryonic stage 12, immunohistochemistry) PMID:10660673; 7 more
- tkv (thickveins): (embryonic stage 14, RNA in situ) PMID:7720555; (embryonic stage 15, RNA in situ) PMID:7720555; 3 more
- Tm2 (Tropomyosin 2): (embryonic stage 13, RNA in situ) PMID:8405675
- tok (tolkin): (embryonic stage 12, northern) PMID:7813777; (embryonic stage 13, northern) PMID:7813777; 5 more
- trol (terribly reduced optic lobes): (embryonic stage 15, RNA in situ) PMID:10824099
- tsh (teashirt): (embryonic stage, in situ reporter) PMID:1846092; (embryonic stage, RNA in situ) PMID:1846092
- Ubx (Ultrabithorax): (embryonic stage, in situ reporter) PMID:8097881; (embryonic stage 15, in situ reporter) PMID:11071761; 9 more
- Vrp1 (Verprolin 1): (embryonic stage 11, immunohistochemistry) PMID:20701765; (embryonic stage 13, immunohistochemistry) PMID:20701765; 4 more
- wb (wing blister): (embryonic stage 13, immunohistochemistry) PMID:10189378; (embryonic stage 15, immunohistochemistry) PMID:10189378; 10 more
- wg (wingless): (embryonic stage 17, immunohistochemistry) PMID:1983113; (embryonic stage 13, immunohistochemistry) PMID:1973634; 3 more
- Wnt10 (Wnt oncogene analog 10): (embryonic stage 12, RNA in situ) PMID:11335117; (embryonic stage 13, RNA in situ) PMID:11335117; 1 more
- Wnt4 (Wnt oncogene analog 4): (embryonic stage 14, RNA in situ) PMID:7867502; (embryonic stage 11, RNA in situ) PMID:10498678; 1 more
- woc (without children): (embryonic stage 14, RNA in situ) PMID:10993670; (embryonic stage 16, RNA in situ) PMID:10993670; 2 more
- Zasp52 (Z band alternatively spliced PDZ-motif protein 52): (embryonic stage 17, RNA in situ) PMID:18166658
- zfh1 (Zn finger homeodomain 1): (embryonic stage 11, RNA in situ) PMID:10457009; (embryonic stage 10, RNA in situ) PMID:10457009; 1 more
